fibroblast proliferation
Macaca mulatta, Gene Ontology annotations

The multiplication or reproduction of fibroblast cells, resulting in the expansion of the fibroblast population.

Identifier: GO:0048144
Parent terms: is a cell population proliferation
Aspect: biological process
Evidence codes: IEA electronic annotation

Genes annotated directly (2):
- WNT7B (Wnt family member 7B): involved in, IEA
- ZNF416 (zinc finger protein 416): involved in, IEA
